Organism: Homo sapiens
Source: miEAA, miRTarBase mature

microRNAs (1):
- hsa-miR-1-3p

microRNA set: PKD1L1
